Organism: Homo sapiens
Source: Enrichr library Rummagene signatures
Set type: gene sets mined from supplementary tables of open-access papers
Resource: https://rummagene.com/

Labelled down (234):
ABCA5, ABHD14B, ABLIM2, ABLIM3, ACP3, ACSS3, ADAMTSL3, AGFG2, AGR2, AIF1L, ALDH2, ANKRD35, ANXA9, AQP3, AQP5, ARHGEF26, ARSG, ATP10B, ATP12A, ATP13A4, BEND7, BNIPL, BOC, BSPRY, CABLES1,
CAPN5, CCDC125, CCDC9B, CCL28, CCNG2, CD24, CDON, CFTR, CGN, CGNL1, CHAC1, CITED2, CLCN4, CLDN7, CLIC3, CLYBL, CNFN, CNTN4, COBL, CPEB4, CRNN, CTTNBP2, CX3CR1, CYP4F22, DLG2,
DOCK3, DOP1B, DUOX1, DUOX2, EHD3, EHF, ELF3, ELF5, ELOVL4, EMP1, ENDOU, EPB41L1, EPHX1, EPHX2, EPHX3, EPM2A, EPS8L1, ERBB3, EXPH5, EYA2, FAM3B, FAM3D, FLT3, FOSB, FOXO4,
FRY, GALNT12, GCNT3, GGT6, GLUL, GMPR, GNE, GPD1L, GPRASP1, GPT2, GPX3, GRHL3, HAL, HLF, HOPX, HPGD, IL33, IQGAP2, IRAG2, KALRN, KANK1, KAZN, KIT, KLF4, KLK13,
KRT13, KRT23, KRT24, KRT4, KRT76, KRT78, KRT80, LDOC1, LGALSL, LIFR, LIPH, LLGL2, LMO7, LYPD2, MAGI1, MAGI3, MAGIX, MAML3, MCF2L, MEIS1, MGAT4A, MGLL, MPP7, MPZL3, MSRA,
MUC15, MUC20, MUC4, MYBPC2, MYH14, N4BP3, NBEA, NDRG2, NDUFS7, NEBL, NFIX, NOXA1, NPDC1, NYNRIN, OCLN, PADI1, PALM, PALMD, PAX9, PBX1, PDCD4, PDLIM2, PDZD2, PDZK1IP1, PEG3,
PHYHD1, PKNOX2, PLA2G3, PLBD1, PLEKHA6, PLEKHG6, PLEKHN1, PLIN4, PNPLA7, POF1B, PPFIBP2, PPL, PPM1K, PRSS27, RAB11FIP1, RASAL1, RELN, RERG, RGMA, RHCG, RNASE4, RNF125, ROBO2, ROR1, RORA,
RPTN, RRAGD, SASH1, SATB1, SCEL, SCN2B, SCNN1A, SCNN1B, SDR16C5, SEMA3G, SESN1, SETMAR, SH2D4A, SHROOM3, SLC16A7, SLC16A9, SLC19A3, SLC24A3, SLC25A23, SLC25A25, SLC25A42, SLC37A1, SLC6A17, SNED1, SOWAHB,
SPINK5, SPRR3, SSBP2, STX19, SULT2B1, SYNGR1, SYNM, SYT8, TCP11L2, TENT5B, TESC, TGM1, TGM3, TLE2, TMEM125, TMEM184A, TMEM40, TMPRSS2, TNNI2, TP53INP2, TPCN1, TRIM63, TRMT9B, TTC21A, TTC22,
TTC9, UBL3, USP54, VSIG10L, VSIG8, ZFP3, ZNF582, ZNF667, ZNF790

Gene set: PMC7642746-mmc4.xlsx-LeadingEdge down-Hs HGNC
Study: PMC7642746
